Set: nsd1
Organism: Homo sapiens
Source: Harmonizome dataset GeneRIF Biological Term Annotations
Set type: biological term
Association: gene-biological term associations from literature-supported statements describing functions of genes
Measurement: association by literature curation
nuclear receptor binding SET domain protein 1. This gene encodes a protein containing a SET domain, 2 LXXLL motifs, 3 nuclear translocation signals (NLSs), 4 plant homeodomain (PHD) finger regions, and a proline-rich region. The encoded protein enhances androgen receptor (AR) transactivation, and this enhancement can be increased further in the presence of other androgen receptor associated coregulators. This protein may act as a nucleus-localized, basic transcriptional factor and also as a bifunctional transcriptional regulator. Mutations of this gene have been associated with Sotos syndrome and Weaver syndrome. One version of childhood acute myeloid leukemia is the result of a cryptic translocation with the breakpoints occurring within nuclear receptor-binding Su-var, enhancer of zeste, and trithorax domain protein 1 on chromosome 5 and nucleoporin, 98-kd on chromosome 11. Two transcript variants encoding distinct isoforms have been identified for this gene. [provided by RefSeq, Jul 2008] (NCBI Entrez Gene Database, 64324)

Genes (16):
RELA, SETD2, NR2F1, NSD1, EZH2, KMT5A, BCL11A, NUP98, NR2F6, NR2F2, ASH1L, KDM2A, NR2E1, NSD2, EHMT2, SLC34A1
